Organism: Homo sapiens
Source: SignatureDB (Staudt laboratory)

Genes (43):
- ADAMTS1
- AOX1
- RGCC
- CCDC68
- CDK17
- CRADD
- CCN2
- CXCR4
- DDX10
- DUSP1
- EXOG
- FARSA
- FGF5
- FHL1
- FST
- FYN
- GTSE1
- H2AC6
- H2BC9
- H2AC18
- IL11
- KHDRBS3
- LRRC20
- MCAM
- MITF
- MMP1
- MRPS18B
- NAP1L3
- NCF2
- NEDD4L
- PFN2
- PTK7
- RMND5A
- SAMD4A
- SIX2
- SLC4A7
- SLC5A3
- SOCS2
- SOS1
- SPAST
- SRGN
- ST3GAL6
- TRMT1

Gene list: BREASTCA BONE METASTASIS
